Set: growth cone
Species: Homo sapiens
Database: Harmonizome dataset GO Cellular Component Annotations 2015
Description: The migrating motile tip of a growing nerve cell axon or dendrite. (Gene Ontology, GO_0030426)
Link: http://amigo.geneontology.org/amigo/term/GO:0030426
Set type: cellular component

Genes (115):
- ABI1 (abl interactor 1)
- ADCY10 (adenylate cyclase 10)
- ADGRL1 (adhesion G protein-coupled receptor L1)
- ALS2 (alsin Rho guanine nucleotide exchange factor ALS2)
- AMFR (autocrine motility factor receptor)
- ANG (angiogenin)
- APBB1 (amyloid beta precursor protein binding family B member 1)
- APBB2 (amyloid beta precursor protein binding family B member 2)
- APC (APC regulator of Wnt signaling pathway)
- ARHGAP4 (Rho GTPase activating protein 4)
- BASP1 (brain abundant membrane attached signal protein 1)
- BOC (BOC cell adhesion associated, oncogene regulated)
- CDK5 (cyclin dependent kinase 5)
- CDK5R1 (cyclin dependent kinase 5 regulatory subunit 1)
- CDKL5 (cyclin dependent kinase like 5)
- CIB1 (calcium and integrin binding 1)
- CNR1 (cannabinoid receptor 1)
- COBL (cordon-bleu WH2 repeat protein)
- CRP (C-reactive protein)
- CRTAC1 (cartilage acidic protein 1)
- CTNND1 (catenin delta 1)
- CTTN (cortactin)
- CXADR (CXADR cell adhesion molecule)
- CXCR4 (C-X-C motif chemokine receptor 4)
- DCTN2 (dynactin subunit 2)
- DICER1 (dicer 1, ribonuclease III)
- DLG3 (discs large MAGUK scaffold protein 3)
- DNM2 (dynamin 2)
- DOCK7 (dedicator of cytokinesis 7)
- DPYSL2 (dihydropyrimidinase like 2)
- DPYSL3 (dihydropyrimidinase like 3)
- DSCAM (DS cell adhesion molecule)
- DTNBP1 (dystrobrevin binding protein 1)
- DVL1 (dishevelled segment polarity protein 1)
- EPHA4 (EPH receptor A4)
- EPS8 (EGFR pathway substrate 8, signaling adaptor)
- ERC2 (ELKS/RAB6-interacting/CAST family member 2)
- EXOC8 (exocyst complex component 8)
- FGF13 (fibroblast growth factor 13)
- FKBP15 (FKBP prolyl isomerase family member 15)
- FKBP4 (FKBP prolyl isomerase 4)
- FRMD7 (FERM domain containing 7)
- GDPD5 (glycerophosphodiester phosphodiesterase domain containing 5)
- GPM6A (glycoprotein M6A)
- GPRIN1 (G protein regulated inducer of neurite outgrowth 1)
- GSK3B (glycogen synthase kinase 3 beta)
- IGF2BP1 (insulin like growth factor 2 mRNA binding protein 1)
- IGHMBP2 (immunoglobulin mu DNA binding protein 2)
- INPP5J (inositol polyphosphate-5-phosphatase J)
- IQGAP1 (IQ motif containing GTPase activating protein 1)
- ITGA3 (integrin subunit alpha 3)
- KATNA1 (katanin catalytic subunit A1)
- KATNB1 (katanin regulatory subunit B1)
- KLC1 (kinesin light chain 1)
- KPTN (kaptin, actin binding protein)
- LMTK1 (lemur tail kinase 1)
- LRRTM1 (leucine rich repeat transmembrane neuronal 1)
- MAP3K12 (mitogen-activated protein kinase kinase kinase 12)
- MAPK8IP1 (mitogen-activated protein kinase 8 interacting protein 1)
- MAPT (microtubule associated protein tau)
- MYH10 (myosin heavy chain 10)
- MYH14 (myosin heavy chain 14)
- MYO5A (myosin VA)
- NDRG2 (NDRG family member 2)
- NEFL (neurofilament light chain)
- NGEF (neuronal guanine nucleotide exchange factor)
- NRP1 (neuropilin 1)
- NRSN1 (neurensin 1)
- NTRK2 (neurotrophic receptor tyrosine kinase 2)
- ORAI2 (ORAI calcium release-activated calcium modulator 2)
- OTX2 (orthodenticle homeobox 2)
- PAFAH1B1 (platelet activating factor acetylhydrolase 1b regulatory subunit 1)
- PAK1 (p21 (RAC1) activated kinase 1)
- PARD3 (par-3 family cell polarity regulator)
- PCDH9 (protocadherin 9)
- PPP1R9A (protein phosphatase 1 regulatory subunit 9A)
- PREX1 (phosphatidylinositol-3,4,5-trisphosphate dependent Rac exchange factor 1)
- PSEN1 (presenilin 1)
- PSEN2 (presenilin 2)
- PTCH1 (patched 1)
- PTK2B (protein tyrosine kinase 2 beta)
- PTPRO (protein tyrosine phosphatase receptor type O)
- RAC3 (Rac family small GTPase 3)
- RASGRF1 (Ras protein specific guanine nucleotide releasing factor 1)
- RTN4R (reticulon 4 receptor)
- RUFY3 (RUN and FYVE domain containing 3)
- SETX (senataxin)
- SHANK2 (SH3 and multiple ankyrin repeat domains 2)
- SHTN1 (shootin 1)
- SIGMAR1 (sigma receptor chaperone 1)
- SIRT2 (sirtuin 2)
- SNAP25 (synaptosome associated protein 25)
- SNCA (synuclein alpha)
- SNCB (synuclein beta)
- SNX18 (sorting nexin 18)
- STMN2 (stathmin 2)
- STMN3 (stathmin 3)
- STMN4 (stathmin 4)
- STX3 (syntaxin 3)
- THY1 (Thy-1 cell surface antigen)
- TIAM2 (TIAM Rac1 associated GEF 2)
- TIMP2 (TIMP metallopeptidase inhibitor 2)
- TMOD2 (tropomodulin 2)
- TNK2 (tyrosine kinase non receptor 2)
- TOR1A (torsin family 1 member A)
- TPM3 (tropomyosin 3)
- TRPV2 (transient receptor potential cation channel subfamily V member 2)
- TRPV4 (transient receptor potential cation channel subfamily V member 4)
- TSC1 (TSC complex subunit 1)
- TSC2 (TSC complex subunit 2)
- TSHZ3 (teashirt zinc finger homeobox 3)
- TWF2 (twinfilin actin binding protein 2)
- USP9X (ubiquitin specific peptidase 9 X-linked)
- WHRN (whirlin)
- ZPR1 (ZPR1 zinc finger)
